Organism: Homo sapiens
Source: Harmonizome dataset HuGE Navigator Gene-Phenotype Associations
Set type: phenotype
Association: gene-phenotype associations by automated GWAS curation
Measurement: genetic association by text-mining

Genes (8):
CD14, IFNG, IL10, IL6, SLC11A1, TGFB1, TLR2, TNF

Gene list: Tuberculosis, Pleural
